# DMRT2 (doublesex and mab-3 related transcription factor 2)

Organism: Homo sapiens
Source: ChEA3 tissue library, other lower GI
Content: genes co-expressed with the factor in samples of this tissue

Co-expressed genes (300):
MPPED1, RP11-382H24.2, CTD-2336H13.1, RP11-383G10.1, YBX2P1, APOOP3, IFNA7, VN1R9P, LALBA, CTC-235G5.2, KRT18P44, RP11-345J4.1, DCAF8L1, XXBAC-BPGBPG24O18.1, FATE1, KRT18P20, RP1-273G13.2, CEACAMP3, CHIAP3, RP11-164H5.1, DAP3P1, AC005351.1, RP11-438P9.1, FNDC7, GCGR,
RP11-359B20.1, IMPDH1P11, TPTE2P3, TUBB8P11, RP11-433P17.1, RP11-342A23.1, RP11-815J4.7, ASGR2, RP1-34B20.4, UGT2B27P, CYP4F33P, HP, C3P1, APCS, UMOD, APOA5, UGT1A9, F9, SLC22A6, HMGB1P11, FOXI1, HAO1, SLC22A12, RP11-511B7.1, CYP2E1,
RP11-468N14.3, UGT2B4, SLC6A11, HRG, UGT2B10, UGT1A6, PLG, AMBP, DAO, UGT2B7, ATP6V1G3, HPX, CTD-2126E3.5, CTD-2005D20.1, TMEM174, SLC17A3, SERPINA11, CYP2A6, UGT1A4, CRP, PGLYRP2, NAT8, UGT2A1, RP11-163G10.2, ITIH1,
SLC22A7, MAT1A, SERPINC1, AQP2, RP11-1267H10.3, APOH, RP4-608O15.3, RP11-719K4.3, CLCNKB, HNRNPA1P32, KNG1, FGA, SLC12A1, UGT2A3, ZNF773, UGT2B28, ITIH3, CLCNKA, C9, BAAT, CYP4A11, RP11-618I10.4, UGT2B15, RP11-203F10.6, APOA2,
PON1, IGHV1OR15-9, TF, SLC22A8, RP11-704M14.2, UGT2B17, DTNA, RP11-1267H10.4, AHSG, IGHV1-67, UGT1A7, SPOPL, TMPRSS11E, UGT1A8, IGHV3-19, ITIH4, FOXI2, PDSS1P1, IGHV3-38, C8A, GOLGA6L2, RP11-458I7.1, IGLV3-25, UGT2B11, RP11-812E19.9,
IGHV3-48, UGT1A3, FGG, IGKV6D-21, IGKV1D-35, IGHV3-62, UGT1A10, SLC25A47, RP11-468N14.7, IGHJ5, IGHV1-45, IGLV2-18, HPD, CFHR4, ADH4, CFHR2, IGHJ3, RP3-417G15.1, IGHV3-6, CFHR5, IGKV1OR2-108, IGKV3-7, IGHJ4, UGT2A3P7, RP11-1109M24.14,
UGT1A11P, CH507-152C13.3, GC, AC114812.9, F2, RPL17P11, IGLV3-1, RP11-252I14.1, UGT1A1, IGHV3OR16-12, IGHV7-56, LYRM2, IGHV3-30, IGKV2D-40, IGLV2-5, UGT1A2P, IGHV3-47, IGKV6-21, USP40, MS4A12, IGLV3-21, IGHV1OR15-2, IGKV1-33, IGHV5-51, IGKV2-28,
UGT1A13P, IGHJ2, BHMT, SAA4, IGKV3-20, IGKV1-9, RP11-468N14.09, AC009286.1, IGHV3-33, AC136616.2, CYP2C8, IGLV8-61, SMCO1, RP11-365D23.4, DPYS, IGHV3-66, RP11-422P24.9, RP11-468N14.5, IGKV1-6, IGKV1D-39, RP1-272E8.1, IGKV1OR22-1, AZGP1, SLC4A9, SLC17A2,
HCG4P3, RP11-812E19.14, TMEM72, RP11-407P2.1, UGT1A5, AC114812.10, PROSER1, IGHV4-28, IGHV3-75, C8B, SERPIND1, SLC22A1, NAP1L1P3, RP13-644M16.5, APOC4-APOC2, KCNJ1, IGLV2-11, IGHV3-71, IGHV3-49, IGLJ3, ORM1, KRT18P28, MROH2A, IGLC1, IGKV3-11,
IGHV1-3, IGLV3-29, AC114812.5, ATP6V0A4, IGHV3-23, CYTL1, CRTAC1, UGT1A12P, IGHJ3P, IGKV2-26, IGHV3-20, MBL2, PRODH2, IGHV1-18, FGB, IGKV1-5, IGKV3D-20, RP11-294C11.5, NXPE4, UGT2B29P, IGHV1-46, RP11-1267H10.1, HMGN1P7, IGHV3-41, RP11-744O11.2,
RP11-618I10.2, IGHV4-61, IGLV3-27, IGHV3-43, IGLC3, IGLV5-37, UGT2A2, IGKV2D-24, IGHV3OR16-9, IGLJ2, IGHV3-74, IGHV3OR15-7, TAT, CRYAA, IGHV3-21, IGHV3-35, RP11-468N14.6, IGHV2-26, UGT2B24P, DNAJB3P, IGHJ1, IGLV2-34, TRIM80P, RP11-747H12.7, IGLV4-60,
IGHV3-65, RP3-347M6.1, RP1-89D4.1, IGKV1D-27, PSMC1P5, IGLV1-44, IGLV2-33, RP11-790I12.6, IGLV4-69, IGHV1-12, CEACAM5, IGKV3-15, VTN, IGHV1-14, RP11-618I10.1, RP11-211A18.2, CEACAM6, HJV, CEACAM7, IGLV1-40, IGLV3-10, GDF2, GRHL3, UBXN2A, IGKV1-27
